Set: ANAPC5
Species: Homo sapiens
Database: Enrichr library BioPlex 2017
Set type: proteins that physically interact with the named protein or belong to its complex
Resource: http://bioplex.hms.harvard.edu/

Genes (17):
PENK FZR1 KNG1 IQCN SNX21 ANO6 L3MBTL1 NCAPH2 HDIP1 ANAPC13 C6orf141 CDC16 GRAP2 GPR156 MAGIX TTLL1 CRYL1
